Organism: Arabidopsis thaliana
Source: Gene Ontology annotations
Aspect: biological process
Evidence codes: IEA electronic annotation; IMP mutant phenotype

Genes annotated directly (1):
- PTAC12 (plastid transcriptionally active 12): acts upstream of or within, IMP PMID:25944101 | involved in, IMP PMID:20603003; IEA

GO term: positive regulation of red or far-red light signaling pathway
Any process that increases the rate, frequency or extent of the red or far-red signaling pathway, the series of molecular signals initiated upon sensing by photoreceptor molecules of red light or far red light.
Identifier: GO:0090228
Synonyms: positive regulation of phytochrome signaling pathway; positive regulation of red or far-red light signalling pathway
Parent terms: is a positive regulation of signal transduction; is a regulation of red or far-red light signaling pathway
Regulates: positively regulates red or far-red light signaling pathway
